# negative regulation of amyloid-beta formation

Organism: Rattus norvegicus
Source: Gene Ontology annotations
Aspect: biological process
Evidence codes: IEA electronic annotation; IMP mutant phenotype; ISO sequence orthology; ISS sequence or structural similarity

Any process that stops, prevents or reduces the frequency, rate or extent of amyloid-beta formation.

Genes annotated directly (5):
- Hap1 (huntingtin-associated protein 1): involved in, IMP PMID:22731248
- Ntrk2 (neurotrophic receptor tyrosine kinase 2): acts upstream of or within, ISO
- Olfm1 (olfactomedin 1): acts upstream of or within, ISO
- Rtn2 (reticulon 2): involved in, ISS; IEA; ISO
- Spon1 (spondin 1): acts upstream of or within, ISO

Genes annotated directly: involved in, ISS; ISO (5):
Rtn3, Abca7, Rtn1, Rtn4, Clu

Genes annotated directly: involved in, IEA; ISO (5):
Pin1 Bin1 Prnp Sorl1 Gga3

Genes annotated directly: involved in, ISO (9):
Gdpd5, Chrna7, Apoe, Mir361, Rock1, Igf1, Adam10, Mir153, App

Genes annotated directly: acts upstream of, ISO (14):
Mir15b Mir298 Mir186 Mir24-1 Mir455 Mir103a2 Mir29b1 Mir29a Mir103a1 Mir24-2 Mir339 Mir29b2 Mir29b-3 Mir16-2

Identifier: GO:1902430
Synonyms: down regulation of beta-amyloid formation; down-regulation of beta-amyloid formation; downregulation of beta-amyloid formation; negative regulation of beta-amyloid formation
Parent terms: is a regulation of amyloid-beta formation; is a negative regulation of amyloid precursor protein catabolic process
Regulates: negatively regulates amyloid-beta formation
